Dorsal tegmental nucleus
Mus musculus (genes given as human orthologs), Harmonizome dataset Allen Brain Atlas Adult Mouse Brain Tissue Gene Expression Profiles

Set type: tissue
Association: gene-tissue associations by differential expression of gene across tissues
Measurement: gene expression by in situ hybridization

High expression (801):
EOGT, SPATA24, CD36, SPAG4, TTC12, SBK3, SPAG16, DRC11, TCN2, IFT70B, RNF103, UMOD, SPAG6, ABCB8, MTHFD2L, NAA16, GNG5, PRPF40B, P4HTM, SARS1, CHRNA7, ADH1C, KIF26A, SLC2A1, HSD17B12,
PCDH11X, C1QB, ANKRD24, NUDT11, MECOM, EPGN, CXCR4, NFKBIL1, FAM227A, UCN, TPH2, PYGO1, RNF166, DNAH14, LONP1, LAX1, GGNBP2, DGKQ, DGAT1, FGD5, APOE, SLC25A27, MAOB, SAXO4, DLEC1,
PSMA6, CD3E, EMX2, ISM1, ASCC1, SAR1B, USP19, WDR64, CARMIL3, SPATC1L, SNAP47, AXL, DECR2, TMEM212, MYBPH, OR4C45, LRRC46, MMP28, CRISP1, GLTPD2, DNAI3, LRRC43, TERF2, RDH10, HOXC9,
ISCU, CLCN5, GPC5, CFAP44, TMEM33, ZBTB4, TJP3, TIMM17B, RLN3, GET1, GJD4, RPL26, TNFSF18, KCNMB1, DSG2, TEKT1, C16orf90, VIT, GPR62, IP6K1, PHKG2, CA12, TSPAN33, ZNF616, SLC19A3,
ELAVL2, HERC2, SLC71A1, MTERF3, CCT4, MIA, ETFA, LRFN5, MCCC1, CFAP43, SLC30A4, EGFLAM, SLC32A1, GM2A, TRUB1, LAMP3, ARMC2, PTGR2, SLC24A5, SERPINB7, KLHL22, UBAP2, PBXIP1, AK7, SEMA3B,
HK1, CLEC6A, ATP13A2, SLC31A1, MORF4L1, DNAAF3, MASTL, SPATA18, ST6GALNAC2, SOX9, STEAP4, LTAP1, CAPN13, DYNLT4, VPS4B, PNMA8B, SMYD3, PANK4, MAPK15, ETFB, SMPDL3A, CCL28, KRT18, ZNF566, FZR1,
PLEKHG4, TMEM204, CLDN1, TRAP1, PPP1R16A, DNAJC12, RGS5, OTOR, CA14, ATG3, CASTOR2, FDFT1, CFAP45, MYO1E, TCF23, C20orf96, OGDH, OOSP2, GRAP, KCNJ13, SLIT2, NEDD1, ERO1A, PPIB, C1R,
HYOU1, RPS6, LRRC36, CCDC125, ZW10, COBLL1, LIMD1, OIT3, DDX3Y, BRCA1, KLF2, TTLL9, IQCF1, DCTN4, COLGALT1, HSPA5, SUSD2, ITPR2, CERT1, MAP4K2, SMARCA5, SERGEF, HDAC6, RGS13, RSPH3,
ORMDL2, TPPP2, ENPP5, ARRB2, DNAH7, MAP3K2, ZNF799, LONRF3, CAB39L, HTR2C, MFAP4, BCHE, RHOC, C4orf17, RTRAF, CFAP100, USP22, BCAM, WDHD1, PHKB, SLC36A1, TMX2, C14orf93, SLC22A3, AP3M1,
NLRC4, GLB1L3, OPN4, SOX5, SHOC1, GP1BB, FOXJ1, ACBD7, ECRG4, CLK1, EIF5A, STARD4, TMEM47, TSR2, SOX2, MRGPRG, PCM1, CHD9, PLOD2, OSBPL1A, PKIB, TMEM232, CMA1, PRKAA2, DLL1,
NPM3, AP1S3, NFKB1, CDADC1, ODAD1, PARN, SH3GLB2, USP7, CRIP3, HDAC10, SLC28A3, CAPSL, NUBP2, RAPH1, VWA3A, ARHGEF15, IRX4, ABO, CMTM2, RAD9B, PRPS2, BBX, KMT2E, FRMD4A, SS18,
FAM228B, ZBTB2, STARD13, RERE, SLC4A5, ARMH1, RPL4, SCRIB, OAT, FIGN, AQP1, PDHA1, TTLL8, DHX9, ZNF385A, FAM149A, ZFP69, MOB4, VPS33B, ACSL1, RNF111, GAP43, SLC4A3, GRIP2, ATF7,
NUDT16L1, ASAH1, SLC6A1, GPATCH8, NAGPA, ACAD8, ACAA2, ARHGAP12, CEP63, ANKRD6, DVL1, ATP5MC1, BPIFB2, ZDBF2, DNTTIP1, VCAM1, GPLD1, HSPBP1, UHMK1, PRPF18, ERGIC1, HYAL3, ZNF639, SLC7A1, ZSCAN29,
C19orf44, WRNIP1, KCP, TRPM3, TMEM205, FOXC1, WDR77, POP7, PPFIBP2, ANKUB1, TMED10, RIMKLB, IRX3, CDS2, TBC1D8B, IDH2, ST8SIA6, PARP10, CA9, OCA2, MSX1, ALDH6A1, CORIN, PAIP2, ARHGEF11,
HS6ST2, S100A1, TM4SF1, CCDC178, OSM, PSMG2, TTC29, UBXN10, PAX3, NME1, INSIG1, DTNA, GAD2, POLR3K, KLHL1, IGDCC3, TINAG, HSP90B1, GHRL, BLTP1, CTNNAL1, FAM161A, CYP2E1, MPI, ADIPOQ,
SLCO6A1, TSPAN32, FOXA2, FARSB, ENKUR, GOT1L1, PI4KA, GIP, RUSC2, TMCO1, QNG1, FBXL13, ECH1, LEO1, RGMA, OXSR1, ADAMTS20, DNAH12, CFL1, EFS, IGFBP7, CMTM7, CCDC146, TULP3, CCER1,
IDS, OR5I1, BAHCC1, AMPD3, NAP1L5, PDPN, SPOCK2, RBM3, DCPS, NEURL2, TRMT2B, MARCHF8, TGFBR2, SYNGR1, PRSS41, DCAF11, HEPHL1, NCCRP1, HIGD1A, POLR1C, ABAT, ZNF692, TAS2R41, PARP4, ALDH5A1,
TAFA5, RPL37A, RBPJ, RHOD, C22orf23, CMKLR1, SORBS3, ELP1, RNF185, RCN2, PLCG1, LHFPL3, CIB1, CFAP141, GALNT2, COX7B, TECR, RPL14, PAX7, RNASET2, EPAS1, FH, SLC45A2, LTBP3, PRKRA,
HEMK1, COMTD1, GRM6, SLC35H1, RPRD1A, LRPAP1, GCNT3, GPKOW, WIPI2, INPP5F, WFDC8, RNH1, MAN2B2, AKNAD1, MANBA, CNTRL, SPA17, ELAVL1, PCYT2, CHMP6, SPG7, RRM1, DRC7, SLC37A2, POFUT1,
IFT81, GNPDA2, CRAT, SYNJ2BP, MGA, FXR1, NAT8B, YARS2, TPPP, ZSCAN26, MAEA, NPR2, SPIC, FRAT2, IRF4, CCND3, NEK3, DYNLRB2, SOCS3, DGKA, ATP6AP1, NMNAT2, CFAP54, TMEM201, RPS27L,
YIPF6, CLDN4, GANAB, SPN, ASB14, ZNF846, FBP2, LSR, TMPRSS11A, DEPDC5, IZUMO1, NBEAL2, GFRAL, PTCHD1, SLC35E3, KLKB1, ZNF76, ESAM, FEM1B, ACSL5, FBXO36, MEIG1, UQCRC1, STARD5, TLCD3A,
CDH5, COPRS, MDM4, NKTR, GPAT3, ATE1, AKAP14, CFAP126, CBFA2T2, SLC6A4, CCAR1, NPC2, TMEM72, CCDC78, MYCBPAP, PSMB2, SNRPD3, EIF4EBP3, KLHL32, RBM4, NYAP2, STK33, GCA, GPR171, CYP51A1,
OGFOD2, ELOVL7, LCN9, PLPPR1, SHC3, FAM76B, FBXL19, GPR63, LOC100129924, DNAH9, MEPE, HDAC3, PNN, FABP1, ITGB5, CLDN5, CD74, PRDM9, CTNNA1, STAG2, GABRA6, HES2, MVD, TMX4, WDR54,
ANTKMT, RPS16, TRAPPC1, GPR65, FRMPD2, TMEM67, CCDC159, DNAH2, DCAF6, NUP37, ACADL, NRSN1, RMI1, SMAD5, FAM107A, RIBC2, CACNA2D4, CD164, SOSTDC1, CTSV, TAFAZZIN, KCNK7, LSMEM1, MRPL35, NOXRED1,
C18orf54, SELENON, NBR1, USP14, KCTD8, PAM, BIRC6, CREBRF, STEAP1, SLC35E4, HBEGF, OXA1L, CGREF1, CDH24, SMIM5, EGFL7, PPIL6, MCRIP1, PYGB, PDIA4, PAQR6, FADS2, FHIP1A, RALYL, USP9X,
URGCP, RANBP6, FASN, UTP11, DNAAF5, GUCY2F, FOXA3, MGMT, ZFYVE16, MAK, LHPP, CD82, MNMIP1, MAP2K7, ODAD2, NHLH2, S1PR3, COX4I2, MAP4K4, OR52D1, TIMM13, ATG9B, NADK, MICOS10, SUMO3,
SLC16A2, DAP, RPS17, EPHX2, RSPH14, S100A8, RIMOC1, EYA2, TRPM7, DCT, TAS2R40, SNAPIN, WDR17, ULK4, GPR149, KDM2B, ZBBX, PHB1, COL11A2, SOD3, USP34, ADAMTS5, FLRT3, GPN3, MAP1LC3A,
MAPRE3, PDZRN4, LAYN, SELENOI, CELF4, NUP98, KCNMB2, CDH8, COPB2, DMTN, VAPB, CNN3, RNASE4, DRC1, PSMD11, LETM1, TOLLIP, NOM1, SEMA3D, KXD1, PON3, CLDN2, DOCK7, CLK3, COL9A3,
SUCLG1, SALL3, SDF4, TUBE1, COL8A2, SCGN, LPO, MR1, PRSS21, PANX1, UBA2, XPO6, HDAC2, SLC10A4, KIFC3, SRP72, BET1, DNAJC4, IFT88, ERICH6B, C1orf115, KLHDC8B, KIF15, DDIT3, APEH,
ICMT, RTP2, RHPN1, ZMAT3, INTS8, LY6G5B, TMEM87B, DNAJA4, GDPD2, LCTL, PTCHD3, CDH15, XBP1, FOLR1, CLCC1, TMEM236, RRP15, HTR1A, IRX1, PGRMC2, SP8, SERPINF1, SKIDA1, ERLIN2, EPG5,
SHMT2, CHRNA5, IER3IP1, OR1D2, KATNB1, CLOCK, NME2, DYM, CNTNAP3, SLC16A12, ALPL, CLPSL2, DNAJC25, TP53, MATK, SOD1, KRT80, ATP5MC3, SDF2L1, AP3B1, LHX1, PSMD12, STK39, TMEM106B, CBFB,
FOXP4, SLC22A23, GPRC5C, SEPTIN5, SEMA6C, CCDC28B, GOLGB1, VWA5B1, PPA2, TICAM1, SGO1, BPNT2, CLCN7, PSD2, GOT2, AP3S2, RBM12B, FMO4, CASKIN1, FRY, FAM229B, AEBP1, TSPAN6, GARS1, DSTYK,
CDH22

Low expression (579):
GNRHR, GABRA5, FNDC7, TRIAP1, CBX2, NUDT13, CEP290, OXGR1, LRP4, RNASEH2B, USP1, RSPH6A, CERS6, CDC20, EXTL3, FAM131A, GDNF, NUDT9, ZCCHC24, MZT1, ITGAM, POU4F2, YIPF7, LOC728637, NANP,
PACRGL, CRYZ, TMA16, XXYLT1, REEP6, ICAM2, CHP2, CASTOR1, CD302, NEU3, HAUS7, MTMR12, ARID3A, DELE1, MCHR1, CCR5, CCDC73, DNM2, LZTS1, CASP3, KLHL10, NXNL1, XRCC2, GUCD1, CYP4A22,
EIF1AD, RBM20, CCDC12, C1orf162, TMEM38B, CLBA1, TRIB2, CYSLTR2, LARP4B, MTX1, TIAM2, PHTF1, ZSCAN20, PRICKLE2, NFXL1, NAPRT, RCSD1, KNG1, IL36B, CRLF1, FTSJ1, TXNL4B, CDH19, WDR45B, PRR5,
DERL2, HERC6, DHX32, RIPK1, SYNCRIP, PARP9, IRF2, POLR3C, TSLIG3A, RGS19, TWF1, MS4A1, ZPLD1, XPO7, BET1L, SLC25A20, LIPM, NOL11, IL17RD, FBXL20, AADAT, XRCC6, BCL2L13, PIP4K2A, MRGPRX1,
NOC2L, CDHR5, OR52B2, CDCA5, BAMBI, SELE, SERPINA6, MTMR2, ZBTB35, CZIB, INTS7, PDK1, TAL2, ART1, NEK7, HMGXB3, MRPS21, GBP4, LRRC61, IL5, NMI, ESRP1, ROBO2, WDR19, CWC27,
CPT1C, SYT5, DSC1, OBP2B, BRAP, YIPF4, PPP1R3G, LNX2, GPT, IGF2BP2, SLC12A4, IL18, METTL4, IL31RA, SOST, DMRT1, EIF4EBP2, LEPR, RPAP2, ALOX5AP, RTN2, POLE2, SP6, COMMD5, SLC30A8,
PIWIL1, USP43, MAD2L2, PROS1, ZGRF1, GUCA2A, PFN3, IL17B, EMID1, PLXND1, TSSK2, TAP1, TRARG1, ANAPC11, DCAF17, CCDC154, ISX, MED26, KRT23, DMRT3, RNPS1, TBL3, POMK, MGME1, COXFA4L3,
ZWILCH, YPEL3, LENEP, UBA7, BSN, CRYBG3, P2RY12, VMO1, CCDC9, SFXN2, OR1I1, CGRRF1, DNASE2B, EFNA3, PPP1R7, IL27, TOR1B, FAM167B, FAM78A, RAB23, SYNGR4, HHIPL1, FEZF2, HYCC2, EIF2B2,
HS2ST1, LUC7L, IL13, PLCH2, TOR1A, HAUS1, CD28, FAM89B, TMEM253, KIF2B, ZNF317, AP3S1, RGS7, IP6K3, TMEM128, SLC23A1, ZC3H18, ORC4, HIP1, ATP23, SMIM7, APOA2, RAD54B, PLEKHA1, ZFP36,
USP15, FZD1, TLR6, GET4, ANKRD2, FGG, CD151, HOXB9, SCGB1A1, VRK2, KIN, GBGT1, GYPC, CALML5, AOAH, RBM12, TRAPPC2, HEYL, APOH, SF3B3, TSPAN13, INPP5B, NECAB1, ANGPTL2, SMC5,
TNFRSF25, C3orf18, FANCD2, SLC25A30, MTG2, SYNDIG1L, LIPG, ITPRID1, RALY, IQCE, A1CF, TBX19, HSD17B1, PFAS, SORCS2, KRT7, CCDC134, PHF21A, RAB27A, ITPRIP, H1-2, RIOK2, TRMT5, PTPN3, CCDC110,
ESRP2, WDR76, SERTAD1, KCNA7, TKTL2, PTGES3, ELFN1, ARR3, PARP3, CD5, INCA1, ENPP1, KCTD15, RPS6KB1, SPTY2D1, APPBP2, SEC14L3, DUSP4, TYK2, RNF126, NOL8, HPD, DACT2, VPS37C, SASH3,
XPO5, AEBP2, ELOVL4, TTC8, THAP11, MINDY3, CCL20, SAXO5, AP2S1, AMBRA1, FMO3, VPS53, FBXO32, NSUN2, NMRK1, C14orf39, ZC3H12D, ROR2, POLR3GL, ZNF638, HSCB, CCN1, RTL1, MARK3, PLSCR4,
RHOB, ZNF436, POLR2H, SLC16A10, CXCL17, INO80, ERCC6L2, STOX1, UBE2M, SPMIP3, RNASEH2A, E2F8, UBE2E1, MICAL1, CABP4, CES3, SDS, SIGMAR1, PRSS23, SMARCE1, FAAP24, C8A, MICU1, RABGEF1, SOWAHD,
CUL3, NAALAD2, ANKS1B, SESN2, PLEKHS1, ABCE1, SLC35B3, OBSCN, MRPS18C, ACSM3, MAP7, ICAM4, TERT, TMEM63C, RBM17, FAM110A, FAM174C, EIF3B, C9orf78, TXNRD2, CTSE, IL24, SLC29A3, HSH2D, EPO,
DDIT4, YJU2B, ITK, TXLNB, GCM1, CCDC77, MRPL33, PPP1R26, RUNX1T1, UNG, FBXL18, PTRH2, SLC12A9, GPR155, ZBTB34, MIDN, GTSF1L, PLA2G5, HRH3, ARPP19, MDFIC, TUT7, APOBEC3B, FGFR1OP2, B4GALT2,
PAPOLB, HAO1, PIK3R2, CYP1B1, FBXO47, KIF3B, LIMD2, PHOSPHO2, SEZ6L, C6orf15, PEX3, THAP12, FST, TRIM54, ISG15, REEP4, CARMIL1, MRPL38, TMEM59L, FAM110B, PPP2R2C, DHDH, CWC25, THBS1, CRABP2,
CSN3, DKKL1, DDX54, NUDT1, TIMM50, TRIM39, KAT6A, CIDEC, LRRC2, SPON2, MCCC2, CAMK2B, PHTF2, TRPC6, CEP95, CTC1, ICA1, PHYHIP, TEKT3, PP2D1, PLEKHF1, EDN3, CPT1B, FDX1, ASIC1,
PPARA, SYCN, SPATA9, TBC1D10B, METRNL, APBA2, EEFSEC, ASPG, METTL14, TMEM161B, POMT1, PTH2R, OMD, TTI2, PI16, ACE2, PTBP3, HSD17B13, ANKH, MET, PEAK1, PPP3CA, FAM241B, MTA2, TXN2,
GFM2, LTB4R, MMRN2, GGT6, GNG10, ANKRD11, FABP6, HTR4, STN1, GPR21, GMPPB, TTC23, GATD1, SMIM24, MAN2A1, CCDC22, PWWP3B, NCF1, ING4, TMEM14A, SLC50A1, NDUFAF4, MCM6, RNF40, MSC,
ANAPC13, IGF2BP1, IKZF3, ESCO2, CD164L2, SH3BP1, CCR9, TNNT3, CXCR6, DNAH8, MARS1, PCDHB2, LHX2, CYB5R2, INSM1, PHKG1, CLRN1, SLC41A2, PAPSS2, MB21D2, DGKH, RALB, NR6A1, ACAP1, ACTG2,
EFNA1, RAP2B, MCOLN2, ORC1, TMCC3, PTGR1, EPC2, IL25, EVPL, ANKRD45, ZNF354C, VCPKMT, TRDMT1, KY, TWSG1, SORBS2, ADAM2, PFKP, YOD1, SEMA4B, ATF7IP2, HS3ST2, INSIG2, CLDN18, MED25,
SYPL2, ZPR1, MAP1A, TNXB, N4BP2L1, CAMK1G, ANAPC1, PFKM, ARC, TRMT10C, ARHGAP24, TGFBRAP1, CCPG1, SIGLECL1, UBE2Q2, ZCCHC7, DUS1L, KDM7A, ASTE1, RALGDS, ENTPD7, EMG1, LSM3, ATXN7L3B, NETO2,
F2RL1, SMYD5, VILL, KBTBD11
